# Charcot-Marie-Tooth disease dominant intermediate C

Organism: Saccharomyces cerevisiae S288C
Source: Alliance of Genome Resources disease annotations
Evidence codes: IEA electronic annotation

A Charcot-Marie-Tooth disease intermediate type that has material basis in heterozygous mutation in the YARS gene on chromosome 1p35.

Associated genes (1):
- TYS1 (tyrosine--tRNA ligase TYS1): implicated via orthology, IEA based on YARS1 (Hsa), Yars1 (Mmu)

Identifier: DOID:0110199
Synonyms: autosomal dominant intermediate Charcot-Marie-Tooth disease type C; Charcot-Marie-Tooth neuropathy, dominant intermediate C; CMTDIC; DI-CMTC
Parent terms: is a Charcot-Marie-Tooth disease intermediate type; is a autosomal dominant disease
